Organism: Homo sapiens
Source: Enrichr library lncHUB lncRNA Co-Expression
Set type: genes whose expression correlates most with the named gene across public RNA-seq samples
Resource: https://amp.pharm.mssm.edu/lnchub/

Genes (100):
FBRSL1 SSBP3 OR8A1 ZNF300 KLHL14 ATN1 PBX2 ADAMTS20 RFX1 GTF3C2 CHERP SINHCAF ZNF98 DNMT3A POU6F2 TPTE C2orf68 ESPL1 ISYNA1 TMEFF1 FAM133A ZNF679 WT1 NTN3 OR8G1
ZNF492 PIP5K1A ZNF257 MAGEA11 ERF DYRK1B ZBTB39 ZCCHC3 TP53TG3 GTSF1 RESF1 OR56A5 TGIF2LX TIGD1 BRD4 H2BW1 FAM90A1 FOXO6 LDB1 SPINDOC EHMT2 FBN3 CBX2 AGBL5 CLDN6
ZMYM3 SF3B4 PRR3 ENTREP3 NAA11 CLK2 BEND3 SAGE1 ZNF687 ZNF529 RNF2 RCN2 RBM38 ZBTB12 FAM171A2 PLAG1 SETDB1 MEIS1 FIGNL2 DHX57 E2F6 SETD1A ZNF595 IMPG2 SOX12
IGF2BP1 PROSER3 AAAS GPR156 VPS72 ZNF503 NCKAP5L ACVR2B SMARCD1 OR8G5 NR2F6 DCAF15 MAGEA10 TROAP TP53TG3D OR52L1 TAS2R14 ZNF738 MEX3A BICD1 TGIF2 IRF2BPL ZNF384 TUBB ZKSCAN8

Gene set: LINC00648
